Organism: Homo sapiens
Source: Enrichr library CellMarker Augmented 2021
Set type: marker genes of a cell type
Resource: http://biocc.hrbmu.edu.cn/CellMarker/

Genes (98):
SCML4, TRBV29-1, SLAMF6, GNLY, TRBV20-1, GPR171, CTLA4, TRAV8-6, TRBV7-8, SIRPG, TRAV17, TRBV5-4, TRGV10, ITGAL, ICOS, TRBV5-1, TRBC1, PTPRCAP, GZMB, TRAV12-2, ZAP70, TRAV12-3, GZMA, CD96, SLA2,
GPR174, TRAC, PYHIN1, SIT1, TRBV3-1, TRBC2, CD52, TRAT1, TRAV8-3, TRAV21, TRAV13-2, CD3E, CD8B, TRAF3IP3, TRBV6-2, JAML, TRDV1, TRBV6-5, GZMH, CD3D, TRAV8-4, TRBV6-1, TRBV2, NKG7, PRF1,
CD2, ZNF831, LCK, TRBV10-3, GZMM, UBASH3A, TRAV13-1, CD48, TRAV8-2, THEMIS, ITK, CD40LG, TRBV9, GIMAP5, LTB, GIMAP7, TRBV5-6, TRAV29DV5, CTSW, FASLG, CD247, TRBV27, CD28, GRAP2, TRAV4,
CXCR3, TRBV4-1, TRBV7-9, TRGC2, CD6, CD7, TRAV9-2, CD5, TIGIT, TRAV26-1, TRAV19, CD3G, P2RY10, TRAV12-1, TRBV18, TRBV7-2, PTPRC, GZMK, IL2RG, TRAV14DV4, TRBV19, SH2D1A, KLRB1

Set: T cell:Colorectum
